Organism: Bos taurus
Source: Gene Ontology annotations
Aspect: molecular function
Evidence codes: IEA electronic annotation

Genes annotated directly (2):
- HDAC3 (histone deacetylase 3): enables, IEA
- HDAC2 (histone deacetylase 2): enables, IEA

GO term: protein de-2-hydroxyisobutyrylase activity
Catalysis of the reaction: H2O + N6-(2-hydroxyisobutanoyl)-L-lysyl-[protein] = 2-hydroxy-2-methylpropanoate + L-lysyl-[protein].
Identifier: GO:0160010
Parent terms: is a hydrolase activity, acting on carbon-nitrogen (but not peptide) bonds, in linear amides
